Organism: Sus scrofa
Source: Gene Ontology annotations
Aspect: biological process
Evidence codes: IBA biological aspect of ancestor; IEA electronic annotation; ISS sequence or structural similarity

Genes annotated directly (3):
- CASR: involved in, IBA
- PLN (phospholamban): involved in, ISS; IEA
- RHOA (ras homolog family member A): involved in, ISS

Genes annotated directly: involved in, IEA (8):
ANK2, CACNA2D1, GRIN3B, JPH4, ORAI1, PKD2, SRI, TMX1

Further genes annotated to more specific terms (75):
- PLCG1 (phospholipase C gamma 1)
- PDGFRB (platelet derived growth factor receptor beta)
- TRDN (triadin)
- CD19 (CD19 molecule)
- CCL3L1 (chemokine (C-C motif) ligand 3-like 1)
- DIAPH1 (diaphanous related formin 1)
- NPSR1 (neuropeptide S receptor 1)
- EPO (erythropoietin)
- TRPC1 (transient receptor potential cation channel subfamily C member 1)
- CACNG1
- HRC
- PLPP4 (phospholipid phosphatase 4)
- PTK2B (protein tyrosine kinase 2 beta)
- APLNR (apelin receptor)
- UBASH3B (ubiquitin associated and SH3 domain containing B)
- EFHB (EF-hand domain family member B)
- CTNNB1 (catenin beta 1)
- CXCL12 (C-X-C motif chemokine ligand 12)
- CAPN3 (calpain 3)
- F2RL3 (F2R like thrombin or trypsin receptor 3)
- GPER1 (G protein-coupled estrogen receptor 1)
- SELENON (selenoprotein N)
- PACSIN3 (protein kinase C and casein kinase substrate in neurons 3)
- CAV3 (caveolin 3)
- KCNK16 (potassium two pore domain channel subfamily K member 16)
- LOC100158069 (Fc receptor-like protein 3)
- F2 (coagulation factor II, thrombin)
- SLC8B1 (solute carrier family 8 member B1)
- GRAMD2A (GRAM domain containing 2A)
- CEMIP (cell migration inducing hyaluronidase 1)
- AFG3L2 (AFG3 like matrix AAA peptidase subunit 2)
- PSEN2 (presenilin 2)
- UCP2 (uncoupling protein 2)
- CASQ2 (calsequestrin 2)
- P2RX7 (purinergic receptor P2X 7)
- FKBP1B (FKBP prolyl isomerase 1B)
- CLIC2 (chloride intracellular channel 2)
- CCR1 (C-C motif chemokine receptor 1)
- MCUB
- CBARP (CACN subunit beta associated regulatory protein)
- GCG (glucagon)
- LOC100627175 (GRAM domain containing 2-like)
- CACNG6
- CXCL11 (C-X-C motif chemokine ligand 11)
- WFS1 (wolframin ER transmembrane glycoprotein)
- WNK3 (WNK lysine deficient protein kinase 3)
- ADRA2A (adrenoceptor alpha 2A)
- MS4A1 (membrane spanning 4-domains A1)
- P2RX4 (purinergic receptor P2X 4)
- FYN (FYN proto-oncogene, Src family tyrosine kinase)
- ATP1B1 (ATPase Na+/K+ transporting subunit beta 1)
- ATP2B1 (ATPase plasma membrane Ca2+ transporting 1)
- HOMER3 (homer scaffold protein 3)
- AKAP6 (A-kinase anchoring protein 6)
- STIM2 (stromal interaction molecule 2)
- FKBP1A (FKBP prolyl isomerase 1A)
- CD84 (CD84 molecule)
- PLA2G1B (phospholipase A2 group IB)
- SNCA (synuclein alpha)
- HOMER2 (homer scaffold protein 2)
- MYLK (myosin light chain kinase)
- CRACR2A
- DRD1 (dopamine receptor D1)
- CCL2 (chemokine (C-C motif) ligand 2)
- SARAF
- GRM6 (glutamate metabotropic receptor 6)
- PML (PML nuclear body scaffold)
- PDGFB (platelet derived growth factor subunit B)
- TRPC3 (transient receptor potential cation channel subfamily C member 3)
- EGF (epidermal growth factor)
- CASQ1 (calsequestrin 1)
- RYR2 (ryanodine receptor 2)
- EPPIN
- SPG7 (SPG7 matrix AAA peptidase subunit, paraplegin)
- F2R (coagulation factor II thrombin receptor)

GO term: regulation of calcium ion transport
Any process that modulates the frequency, rate or extent of the directed movement of calcium ions into, out of or within a cell, or between cells, by means of some agent such as a transporter or pore.
Identifier: GO:0051924
Synonyms: regulation of calcium transport
Parent terms: is a regulation of metal ion transport
Regulates: regulates calcium ion transport
Child terms with annotated genes: negative regulation of calcium ion transport (9); positive regulation of calcium ion transport (36); regulation of calcium ion import (15); regulation of calcium ion import into sarcoplasmic reticulum (1); regulation of calcium ion transmembrane transport (50); regulation of store-operated calcium entry (9)
